# intracellular mRNA localization

Organism: Gallus gallus
Source: Gene Ontology annotations
Aspect: biological process
Evidence codes: IBA biological aspect of ancestor; IEA electronic annotation; NAS non-traceable author statement

Any process in which mRNA is transported to, or maintained in, a specific location within the cell.

Genes annotated directly (4):
- QKI (QKI, KH domain containing RNA binding): involved in, IEA
- STAU2 (staufen double-stranded RNA binding protein 2): involved in, IBA
- STAU1 (staufen double-stranded RNA binding protein 1): involved in, IBA
- KHSRP (KH-type splicing regulatory protein): involved in, NAS PMID:11781334

Identifier: GO:0008298
Synonyms: establishment and maintenance of intracellular RNA localization; intracellular mRNA localisation; mRNA localization, intracellular
Parent terms: is a RNA localization
